Organism: Caenorhabditis elegans
Source: WormBase anatomy annotations
Further genes annotated only to more specific terms: 6675

Genes expressed here (46):
- alg-1 (Protein argonaute-1): WBPaper00054758
- eng-1 (mannosyl-glycoprotein endo-beta-N-acetylglucosaminidase): partial, WBPaper00005281
- K10C3.4 (Transmembrane protein 98): WBPaper00032230
- tbx-2 (T-box protein 2): WBPaper00044033
- lin-29 (C2H2-type domain-containing protein;Zinc finger transcription factor lin-29): partial, WBPaper00002521
- F47B8.3 (Glutaredoxin domain-containing protein): partial, WBPaper00005281
- ugt-9 (glucuronosyltransferase): WBPaper00032062
- smp-2 (Sema domain-containing protein): WBPaper00005258
- pha-4: WBPaper00003134; WBPaper00057339
- efn-4 (Ephrin-4): partial, WBPaper00005631; WBPaper00049404
- vab-1 (Ephrin receptor 1): partial, WBPaper00003020
- mab-10 (NAB transcription cofactor mab-10): WBPaper00040121
- let-756 (Protein let-756): WBPaper00013503
- rhgf-2 (DH domain-containing protein): WBPaper00047112
- srt-65 (Serpentine Receptor, class T): partial, WBPaper00053510
- unc-23 (BAG domain-containing protein): WBPaper00048629
- ref-1 (Regulator of fusion ref-1): partial, WBPaper00031196
- cky-1 (PAS domain-containing protein cky-1): WBPaper00042557
- cep-1 (Transcription factor cep-1): WBPaper00031605
- tat-2 (Phospholipid-transporting ATPase): WBPaper00032240
- let-60 (Ras protein let-60): WBPaper00065908
- chc-1 (putative clathrin heavy chain 1): WBPaper00004538
- ruvb-1 (RuvB-like 1): WBPaper00030929
- lyst-1 (BEACH domain-containing protein): WBPaper00049170
- pkc-3 (Protein kinase C-like 3): WBPaper00059266
- sup-35 (Regulator of microtubule dynamics protein 1): WBPaper00033464
- prmt-1 (Protein arginine N-methyltransferase 1): WBPaper00044350
- pax-1 (Paired box protein 1 homolog): WBPaper00037040
- rpl-5 (Large ribosomal subunit protein uL18): partial, WBPaper00005281
- ccm-3: WBPaper00046519
- dlg-1 (Disks large homolog 1): WBPaper00053617
- catp-6 (Cation-transporting ATPase 13A3;Cation-transporting P-type ATPase N-terminal domain-containing protein;putative cation-transporting ATPase catp-6): WBPaper00053837 | partial, WBPaper00044313
- selt-1.1 (Thioredoxin reductase-like selenoprotein T homolog selt-1.1): WBPaper00051003
- nrf-5 (Nose resistant to fluoxetine protein 5): WBPaper00041220
- sptf-1 (Specificity protein transcription factor 1): WBPaper00046530
- hmp-1 (Alpha-catenin-like protein hmp-1;Vinculin): WBPaper00003046
- dex-1 (Dendrite extension defective protein 1): WBPaper00055641
- catp-7 (Cation-transporting ATPase): partial, WBPaper00053837
- unc-33 (Amidohydrolase-related domain-containing protein;Protein unc-33): partial, WBPaper00004727
- myrf-1 (Myelin regulatory factor homolog 1, N-terminal): WBPaper00040293
- crb-3 (Syndecan): WBPaper00046449
- R04B5.6 (Sorbitol dehydrogenase): partial, WBPaper00031003
- grh-1 (GRHL1/CP2 C-terminal domain-containing protein;Grainyhead-like protein 1 homolog;Grh/CP2 DB domain-containing protein): WBPaper00064942
- bicd-1 (Protein bicaudal D homolog): WBPaper00053617
- unc-31 (Calcium-dependent secretion activator): WBPaper00048469
- hpk-1 (Homeodomain-interacting protein kinase 1): WBPaper00043999

Structure: pharyngeal cell
Identifier: WBbt:0005460
Parent terms: is a Cell; part of pharynx
Child terms with annotated genes: marginal cell (1054); pharyngeal neuron (4512); pharyngeal muscle cell (2208); pharyngeal epithelial cell (467); pharyngeal gland cell (917)
